# MYB_MEL cell line_mm9_1

Organism: Mus musculus (genes given as human orthologs)
Source: Harmonizome dataset ENCODE Transcription Factor Binding Site Profiles
Set type: transcription factor binding site profile
Association: gene-transcription factor binding site profile associations by binding of transcription factor near transcription start site of gene in cell line
Measurement: transcription factor DNA-binding by ChIP-seq

Genes (582):
ARID1B, MIS18BP1, S1PR1, ZDHHC9, ARHGAP33, LUC7L, RABGAP1L, SSX2IP, NRAP, DDIT3, EMP3, BID, HDAC7, CGGBP1, PTPRVP, LMO2, TSPO2, PHF6, WDR12, GBF1, RAD17, CWC15, YY1, MRRF, TBC1D5,
KCNU1, NAT10, LRWD1, SELPLG, SNORA64, MIR145, DCAF7, ERLIN2, CAPZA1, PLEKHA6, SPTY2D1, FBXO34, PLOD3, GLB1L, GNG13, RSU1, SP4, COX6C, MIR222, CENPP, MAN2A1, IGLL1, LGALS1, SPIRE2, ATP6V0E1,
TREML1, MPZL2, ASH2L, SUB1, UBE2T, RNF186, USP11, SEPTIN8, MKKS, PEX13, IFNGR2, KDM5C, TBXT, GDPGP1, PKNOX1, TACC1, DTL, MRS2, FAM156A, CBLL1, EDC4, RIPOR1, CENPL, MLEC, USP14,
DIABLO, AP1AR, TMEM185A, ABCD1, CEP43, MIR23A, TCP1, C1orf52, TGIF1, USP6NL, MBTD1, GZF1, PPAN, CDC42EP3, JAK1, STEEP1, NR2C2, TIMM29, BCL2L13, RIPPLY1, HOMER3, GPX1, MFSD2B, BCAP31, SRSF7,
TFR2, MIR191, CENPO, TBC1D25, OCRL, POLR2A, GMFB, SUSD6, ORAI3, CDKN2C, SNAI1, TMEM126A, PRDX5, SPG7, RANBP2, BLTP3A, UQCC1, CCNK, COPS5, SUGCT, SETD3, ABCF1, VTA1, TBC1D22B, SNX32,
SF3B1, HMGXB3, PLN, BTBD9, FBXO43, BLTP1, SH3GLB1, DMAP1, CEP83, PHRF1, SWI5, EZR, PIGQ, TMEM217, SNX31, HNRNPU, VAPA, UBE2W, CALM2, ICAM2, TAF9, SCYL2, BRD8, ERV3-1, ACOT7,
MPLKIP, POLR1HASP, TNRC6C, AP2B1, SLC22A8, CDCA2, CUEDC1, BAP1, CSGALNACT2, PTBP1, GOLGA7B, SLC16A13, ZNRF1, SDCCAG8, PSMB1, NDUFAF3, FNIP2, HNRNPLL, PRRC2A, ATP5F1A, TAF2, GATC, KIF3B, ZFP91, METTL6,
HNRNPH1, ATP7B, PLSCR2, RDH11, CD164L2, VCPIP1, ARF4, SETD5, DOCK10, PKLR, CYP21A2, LIPA, UPF1, POLR1H, SHOC2, NOL8, COIL, LRMDA, LCORL, ACTR8, YJU2B, ARL6IP1, MCRS1, PSMG2, RFX5,
PRSS50, MIR425, CARF, CPA3, PTGS1, PDCD2, COPE, UTP18, RCSD1, PIK3R6, ADGRE5, CDC37L1, CRAT, SLC26A1, CYB5D2, GNAI3, ARAP3, TRMT112, COX20, MSL3, CIAO2A, SPN, PBDC1, PTPN7, ZNF106,
TRIM56, GAL3ST2, NUDT19, PNO1, TNFAIP2, ZBTB9, XRCC2, CEP76, DUSP23, MAP2K5, ILRUN, RNF139, CNOT6L, NUF2, DNAAF10, CCT7, BRDT, LEPROT, PRIMPOL, FAM169A, DPY19L4, HMGA1, RALY, ZNF182, MMP27,
VAMP8, SESN1, TMEM33, CA1, XRN2, SH3KBP1, SREBF1, ARHGAP25, FRAT2, L3MBTL2, VIM, TNIP3, NDST2, REM2, ACIN1, DHX8, MMACHC, SMC4, HYAL3, ADCY6, TNPO3, GIN1, PQBP1, KCTD7, PPP1R11,
MRGPRE, NPHP1, LPXN, PABPC1, CIB1, ENOX2, BPNT2, PHF7, TXLNG, CEP295, SNX1, NXT2, BCL2L12, BYSL, SLC25A51, MARK2, ADD1, CEP20, CCP110, SKIL, EXOC8, ANKRD12, SMIM13, DUS3L, SNX27,
URM1, ACYP1, TBC1D31, ERI3, YIPF2, FBXL12, GLCCI1, TMT1A, ANAPC1, SLC18A2, MTA2, NICN1, NRROS, PLGRKT, ITGA5, GNA12, PEF1, SIK3, F2, INTS7, UQCRQ, MAPK14, MED26, NCAM2, TAGAP,
RIOK1, GYS1, WDR37, GDF9, SNORD61, FNDC10, RBM18, TLNRD1, DARS2, KNL1, PRADC1, CD68, GATA1, CDC20, ZBTB49, BCLAF1, SUPV3L1, SNORD52, HECA, WRN, PTPA, ERMP1, CKS2, REPS2, ZC3H13,
RBP2, CCDC14, ABCB4, COX7C, BBIP1, MED20, CIT, CUL7, GRM4, B9D2, IFT80, PGS1, IRF3, USF3, CCDC61, ZZEF1, KMT2A, LPIN2, NOP53, SRFBP1, RBMX, SLX4IP, TRAPPC1, SMIM24, TNFRSF4,
LUC7L3, TFG, GM2A, CALR, INAFM1, MIR27A, RASA3, CSTF1, RIMBP3, IRX5, TXK, BIRC2, TCHP, GRK2, DOK3, PEX6, NDUFS5, KIAA0586, CBL, TESMIN, SLC25A37, BLOC1S5, LSM2, EIF4E, QSOX1,
TKFC, SSU72, DOCK8, SPRTN, ARL2, KCNE3, LYAR, DDX39A, GINS1, CCS, HPS5, PUS10, TIMM17B, SLC22A4, GPR174, MIR24-2, STAR, TMEM144, CDR2, POC5, C14orf119, GALNT6, PBX4, PCNX2, DMWD,
SLC25A21, SMIM5, CNTROB, HNRNPM, SLC39A11, CALM3, KANSL1L, SAPCD1, MBTPS2, TRIAP1, RIOX1, KCNQ1, NAA80, KIF20A, MRPL18, CASP3, MILR1, CTSE, HLA-DMB, WEE1, ENTREP3, SLC39A9, NWD1, PIGV, EMC9,
ST7L, P2RX4, KLHL22, TSEN15, ZFP1, CD248, ZNHIT1, TBP, CRLF2, KDM4D, UTP4, SNRNP35, CBFA2T3, IBA57, TMED2, KDM2A, MAZ, ZNF275, UBOX5, KAT7, SETX, VPS37A, BMERB1, FASTKD5, ITIH3,
ZNF598, KDM5B, SLC40A1, RAB5IF, CHTF8, EP400, EZH2, TAF5L, SNORA70, ERH, G6PC3, LST1, UBL5, OLR1, FLOT1, NDUFA9, CEP70, KCTD9, ADAMTS3, IL3RA, ARHGAP11A, ASRGL1, ZBED4, DDB1, HORMAD2,
CEP57L1, EAF1, HM13, MIR143, FAM117B, CAPRIN1, NEAT1, TNPO1, OAF, WIZ, C2orf68, RSPH3, DEF6, DVL2, CAGE1, KIF11, GOLGA2, PPIP5K2, RBM14, HYCC1, UBB, S100Z, TARDBP, ZMAT1, STK16,
POLH, CSPP1, GTF2H1, SLC17A4, RSBN1, ZC3H7A, ACER3, BORCS7, PGRMC1, TBC1D15, NFE2L2, WAPL, SEC11C, MED14, RASD1, GOLGA1, DNAJC10, XPO5, ASB1, DDX49, CPT1C, TRIM28, POMT1, HYLS1, SLC22A3,
MACIR, GPS2, STXBP1, PTRHD1, BANP, PPP1R35, FAM216A, HSPA4L, TTBK2, TBL1XR1, GPN3, CCDC87, SELENOM, CIMAP1C, TIMM9, PTK2B, RB1CC1, SPINT2, PTPN13, CCDC97, UXT, MRPL52, RABGEF1, STX2, SNX9,
AURKA, RNF19A, ZNF496, PSMB8, RUVBL2, FANCE, SIMC1
